Organism: Homo sapiens
Source: Probes & Drugs

Targets (4):
- OPRM1 (opioid receptor mu 1): agonist; biochemical pActivity 8.96
- SIGMAR1 (sigma receptor chaperone 1): biochemical pActivity 6.33
- OPRK1 (opioid receptor kappa 1): agonist
- OPRD1 (opioid receptor delta 1): agonist

Compound: PD008863
